# nuclear type mitochondrial complex I deficiency 9

Organism: Rattus norvegicus
Source: Rat Genome Database disease ontology annotations
Evidence codes: ISO sequence orthology

A nuclear type mitochondrial complex I deficiency that has material basis in homozygous or compound heterozygous mutation in the NDUFS6 gene on chromosome 5p15.33.

Genes annotated directly (1):
- Ndufs6 (NADH:ubiquinone oxidoreductase subunit S6): ISO from OMIM; ISO from ClinVar PMID:15372108

Identifier: DOID:0112073
Synonyms: MC1DN9; NDUFS6-RELATED CONDITION
Parent terms: is a autosomal recessive disease; is a nuclear type mitochondrial complex I deficiency
